Set: dvl1
Species: Homo sapiens
Database: Harmonizome dataset GeneRIF Biological Term Annotations
Description: dishevelled segment polarity protein 1. DVL1, the human homolog of the Drosophila dishevelled gene (dsh) encodes a cytoplasmic phosphoprotein that regulates cell proliferation, acting as a transducer molecule for developmental processes, including segmentation and neuroblast specification. DVL1 is a candidate gene for neuroblastomatous transformation. The Schwartz-Jampel syndrome and Charcot-Marie-Tooth disease type 2A have been mapped to the same region as DVL1. The phenotypes of these diseases may be consistent with defects which might be expected from aberrant expression of a DVL gene during development. [provided by RefSeq, Jul 2008] (NCBI Entrez Gene Database, 1855)
Set type: biological term
Association: gene-biological term associations from literature-supported statements describing functions of genes
Measurement: association by literature curation

Genes (15):
AXIN1 BMP2 CSNK1E CTNNB1 DVL1 DVL2 DVL3 FRAT1 LRRK2 NEDD4 NKD2 RAC1 SMAD1 SOX2 WNT3A
